Pulmonary Fibrosis and/or Bone Marrow Failure Syndrome, Telomere-Related, 5
Homo sapiens, Rat Genome Database disease ontology annotations

Identifier: DOID:9009112
Synonyms: PFBMFT5; Pulmonary Fibrosis and/or Bone Marrow Failure, Telomere-Related, 5; ZCCHC8-RELATED CONDITION
Parent terms: is a Pulmonary Fibrosis and/or Bone Marrow Failure Syndrome, Telomere-Related
Evidence codes: IAGP association of genotype and phenotype

Genes annotated directly (1):
- ZCCHC8 (zinc finger CCHC-type containing 8): IAGP from ClinVar; IAGP from OMIM; IAGP from ClinVar PMID:25741868; 1 more
